Organism: Sus scrofa
Source: Gene Ontology annotations
Aspect: molecular function
Evidence codes: IBA biological aspect of ancestor; IEA electronic annotation

Genes annotated directly (1):
- SLC25A26 (solute carrier family 25 member 26): enables, IBA; IEA

GO term: S-adenosyl-L-methionine transmembrane transporter activity
Enables the transfer of S-adenosylmethionine from one side of a membrane to the other. S-adenosylmethionine is S-(5'-adenosyl)-L-methionine, an important intermediate in one-carbon metabolism.
Identifier: GO:0000095
Synonyms: S-adenosyl methionine permease activity; S-adenosyl methionine transporter activity; S-adenosylmethionine permease activity; S-adenosylmethionine transmembrane transporter activity; SAM transmembrane transporter activity
Parent terms: is a sulfur compound transmembrane transporter activity
Child terms with annotated genes: S-adenosyl-L-methionine:S-adenosyl-L-homocysteine antiporter activity (1)
